Gene list: PMC3588604-NIHMS50446-supplement-5.xlsx-Table S1a Hits Followed up-Gene Symbol Dharmacon
Species: Homo sapiens
Database: Enrichr library Rummagene signatures
Study: PMC3588604
Set type: gene sets mined from supplementary tables of open-access papers
Resource: https://rummagene.com/

Labelled up (186):
ACKR5, ANKS1A, ANLN, ANXA6, AP2M1, ARFGEF1, ARID5B, ASB1, ASGR1, ATF6B, ATF7, ATP5MC3, ATP6AP1, ATP6V0C, ATP6V0D1, ATP6V0E1, ATP6V1F, BAK1, BCAR3, BEX4, BPNT1, BTBD2, BTF3, CASP9, CCNT1,
CDC40, CDC5L, CDK10, CEACAM1, CEACAM5, CEACAM6, CEACAM7, CEND1, CHAF1A, CHRD, CIB2, CLDN14, CLIC3, CLTC, CMAS, COL9A1, COMMD9, COPE, CSNK1E, CSNK1G1, CYP39A1, DEK, DMPK, DMRTC2, DNM2,
DTX4, EAF1, EED, EHD4, ELAPOR1, EP400, EPB41L2, ERH, EYA4, FAM234B, FANCC, FKBP10, FKBP3, FOXE1, GPKOW, GRP, HAP1, HAX1, HES6, HINT3, HOXA10, HP1BP3, HSF2, IFFO1, IGSF9,
IKZF5, IQCB1, ITFG1, ITGB1BP2, KAT5, KCTD15, KIAA1549, KIF21A, KMT2E, KREMEN1, LHX6, LMTK3, LRRC8A, LST1, MAN1C1, MAP2K1, MAP6, MED25, MNX1, MOB3B, MRPL24, MRPL27, MSH5, MSH6, MYBL1,
MYLK2, NAGA, NDEL1, NDUFV2, NEBL, NFE2, NFYA, NHLRC2, NHSL3, NKAP, NOP53, NUF2, OMP, P3H1, PAN3, PDE8B, PDZD8, PI4K2A, PIGK, PIGO, PKN2, PLEKHA4, POFUT1, PPIG, PPP2CA,
PRPSAP2, PSG1, PSG3, PSG4, PSG6, PSG7, PSG8, PSG9, PVALB, RNF135, RNF151, RNF44, RPS21, RUVBL2, RXRA, SART1, SELENOW, SERINC2, SF3B3, SF3B4, SFPQ, SHANK3, SLC11A2, SLC1A3, SLC22A15,
SMARCA1, SMARCA4, SNAI3, SNX27, SORBS3, SPG7, SRSF3, ST3GAL2, STARD5, STRN3, STXBP2, SUN2, SURF1, TBC1D2, TDRD1, TICAM1, TKT, TLNRD1, TMCO6, TMEM14B, TMEM14C, TMEM14DP, TMEM14EP, TMEM208, TPTEP2-CSNK1E,
TRA2B, TRO, TSPYL1, TSPYL6, TTK, UBE2C, ZC3H13, ZNF235, ZNF426, ZNF451, ZNF496
